Organism: Homo sapiens
Source: Enrichr library Azimuth 2023
Set type: marker genes of a cell type
Resource: https://azimuth.hubmapconsortium.org/

Genes (9):
ARHGAP15, B2M, CD247, ETS1, HLA-B, LCP1, PABPC1, RIPOR2, SKAP1

Gene list: Fetal Development-L1-Lymphoid Cells
